Relations of Homo sapiens SOHLH2 in curated interaction databases, through Pathway Commons

SOHLH2 interacts with ELOA2 (IntAct/BioGRID/HPRD) [PMID 16189514]; MAPT (IntAct) [PMID 26402096].